microRNA set: regulation of single strand break repair (GO:1903516)
Species: Mus musculus
Database: miEAA, GO Annotations indirect mature

microRNAs (1):
mmu-miR-7a-5p
